Relations of Homo sapiens MUSTN1 in curated interaction databases, through Pathway Commons

MUSTN1 interacts with LNX1 (BioGRID) [PMID 22087225].